protein localization to plasma membrane (GO:0072659)
Drosophila melanogaster, FlyEnrichr library GO Biological Process 2018

Set type: genes annotated to a Gene Ontology biological process

Genes (33):
aPKC, Arf1, Arfrp1, arm, Cdc42, CG31495, CG5447, CG7083, CG9356, comt, dop, Exo84, Mer, Nsf2, PIG-Wa, PIG-Wb, Rab10, Rab3, Rab8, RabX4, Sar1, sau, Sec15, Sec23, Sec24CD,
Sec5, Sec6, Sec71, shi, Sys1, TM9SF4, Ttc7, wls
